Organism: Homo sapiens
Source: miEAA, miRPathDB GO Molecular function mature

microRNAs (4):
- hsa-miR-198
- hsa-miR-4638-3p
- hsa-miR-6777-5p
- hsa-miR-6889-5p

microRNA set: transforming growth factor beta binding
